Organism: Homo sapiens
Source: Harmonizome dataset COSMIC Cell Line Gene Mutation Profiles
Set type: cell line
Association: gene-cell line associations by mutation of gene in cell line
Measurement: gene mutation by data aggregation

Genes (334):
ABCD2, ABCG5, ABCG8, ACACB, ACKR3, ACSM4, ACTR10, ADAMTS16, ADAMTSL1, ADAMTSL2, ADGRB3, AFG2B, AFMID, AGO3, ALMS1, ALPK1, ANK2, ANKEF1, ANKMY1, ANKRD30A, ANKRD36C, ANO10, ANXA8L1, AOC2, APBB1,
ARAP2, ARID3B, ARMC5, ATAD3B, ATM, ATP11A, ATP11C, ATP13A5, B3GALT2, BRINP3, BRIP1, C2CD3, C2CD5, C3, CABP7, CACNA1B, CACNA1H, CAD, CAPZA1, CCDC141, CCDC74B, CCDC77, CD300LG, CDC16, CDC25B,
CDC37, CDC42EP4, CDH19, CDH26, CDKN2A, CELA3A, CEMIP, CHDH, CLCN4, CNGA4, CNTNAP5, COBL, COL14A1, COL24A1, COLEC11, COQ3, COX6A1P2, CPA1, CPNE8, CPPED1, CPXM1, CREBBP, CRYBG1, CRYBG3, CRYGD,
CSF1, CSPG5, CTTN, CYP2C9, DCDC1, DEGS2, DENND5A, DGCR6L, DGKZ, DHCR7, DHTKD1, DHX32, DHX57, DNAH11, DNAH17, DNAH8, DNAJC18, DUSP16, EIF5A2, ELMO3, EMC8, EPHB3, EPPK1, FAM47A, FAM81B,
FANCA, FAT4, FBN3, FGFR1OP2, FIGNL1, FLYWCH1, FN1, FNDC1, FRG1BP, FRMD3, GAB4, GABRE, GALNT17, GC, GDF2, GGT6, GIN1, GLDN, GNB4, GPA33, GPR156, GPR174, GRIN3A, H2AC16, HAX1,
HDAC4, HEATR1, HECTD3, HLA-DMB, HVCN1, INPP5B, INVS, IRX4, KCNA5, KCND3, KIAA1217, KIAA1671, KIF19, KMT5C, KRT1, KRT15, KRT4, KRT40, KRTAP10-10, KRTAP5-10, LAMA1, LAMA2, LAMA5, LAPTM4B, LASP1,
LATS1, LDLR, LLPH, LMTK3, LOXL4, LPA, LPAR3, LRRC37A2, LRRIQ1, LTBP1, MACROD2, MAP1B, MARF1, MBNL2, MCM9, MDC1, MEGF8, MEST, METTL22, MIA2, MLEC, MMP25, MOV10L1, MRC2, MS4A14,
MS4A5, MSH3, MTFMT, MTREX, MTSS2, MTTP, MUC16, MUC4, MYH13, MYH4, MYH6, MYH9, MYO1G, MYOF, MYOM1, NDST4, NET1, NIBAN1, NID2, NIPBL, NISCH, NOC3L, NOTCH4, NPC1L1, NPHP3,
NR5A2, NRF1, NRG2, NUP153, OBSCN, ODAD2, OR10G8, OR10T2, OR2T12, OR51B2, OR56B4, OSGEPL1, OSR2, OTOGL, PALM, PAOX, PCDH17, PCDHB18P, PCDHB6, PCF11, PCSK4, PCSK6, PDP1, PEAK1, PEG3,
PHACTR4, PHF3, PHKG2, PIWIL1, PKD1L2, PLBD1, PLCH2, PLD4, PLEC, PLEKHG1, PLPBP, PNMA8B, PPIA, PPP4R1, PRAMEF2, PRKG1, PRR12, PRRC2C, PSMD10, PTPDC1, PTPRD, PTPRZ1, RAD51AP1, RBMX, REEP6,
RETREG1, REXO1, RFWD3, RLF, RPL29, RRM2, RSPO2, RYR2, SAA4, SALL3, SASS6, SCRT1, SELE, SELP, SEMA4A, SETD3, SGSM1, SGSM2, SH3PXD2A, SKIC2, SLC40A1, SLC5A12, SLC60A1, SLC6A5, SLC8A1,
SLC9A1, SLIT2, SMARCD2, SOCS4, SOX3, SPDYC, SPTA1, SSH3, SSPN, SSX2IP, STEAP1B, STK26, STOML2, SVOPL, SYDE1, SYNPO, TAFA2, TATDN2, TECTB, TLR4, TMEM132D, TMEM171, TMEM53, TNFRSF11B, TNIP3,
TNK2, TP53, TPM1, TRADD, TRAF4, TRIP11, TRPC5, TSTD2, TTLL10, TTN, U2AF1L4, UGT2B10, UNC45A, USP34, VASN, VAV2, VPS4B, WHAMM, XIRP2, XYLT1, ZC3H7B, ZHX2, ZIM2, ZNF10, ZNF106,
ZNF443, ZNF521, ZNF620, ZNF682, ZNF777, ZNF780B, ZNF799, ZNF808, ZNF99

Gene list: JHU-011
Human head and neck squamous cell carcinoma (HNSCC) cell line. (BRENDA Tissue and Enzyme Source Ontology, BTO_0003891)
